positive regulation of TORC2 signaling
Mus musculus, Gene Ontology annotations

Any process that activates or increases the frequency, rate or extent of TORC2 signaling.

Identifier: GO:1904515
Synonyms: positive regulation of TORC2 signal transduction; up regulation of TORC2 signal transduction; up regulation of TORC2 signaling; up-regulation of TORC2 signal transduction; up-regulation of TORC2 signaling; upregulation of TORC2 signal transduction
Parent terms: is a positive regulation of TOR signaling; is a regulation of TORC2 signaling
Regulates: positively regulates TORC2 signaling
Aspect: biological process
Evidence codes: IBA biological aspect of ancestor; IDA direct assay; IEA electronic annotation; IMP mutant phenotype; ISO sequence orthology; ISS sequence or structural similarity

Genes annotated directly (8):
- Otud5 (OTU domain containing 5): involved in, IBA; IEA; ISO
- Otud7b (OTU domain containing 7B): involved in, ISS; IEA; ISO
- Tbk1 (TANK-binding kinase 1): involved in, IDA PMID:34245780
- Ep300 (E1A binding protein p300): involved in, ISS; IEA; ISO
- Akt1 (Akt serine/threonine kinase 1): involved in, IMP PMID:23684622; IMP PMID:26235620
- Usp9x (ubiquitin specific peptidase 9, X chromosome): involved in, ISS; ISO
- Sik3 (SIK family kinase 3): involved in, ISS; ISO
- Nckap1l (NCK associated protein 1 like): involved in, ISS; IEA; ISO
